Organism: Rattus norvegicus
Source: NCI-Nature Pathway Interaction Database, Enrichment Map gene sets
Note: members projected from human orthologs

Genes (48):
Appbp2, Ar, Carm1, Cebpa, Crebbp, Dnaja1, Egr1, Ehmt2, Foxo1, Gata2, Gsk3b, Hdac1, Hdac7, Hoxb13, Hsp90aa1, Jun, Kat5, Kat7, Map2k4, Map2k6, Mapk14, Mapk8, Mdm2, Ncoa1, Ncoa2,
Nr0b1, Nr2c1, Nr2c2, Nr3c1, Pde9a, Pkn1, Pou2f1, Rack1, Rchy1, Rel, Rxra, Rxrb, Rxrg, Senp1, Sirt1, Smarca2, Smarcc1, Smarce1, Spdef, Src, Tmprss2, Trim24, Zmiz2

Pathway: Regulation of Androgen receptor activity
